Organism: Homo sapiens
Source: Orphanet rare diseases and associated genes

Associated genes (1):
- FOXP2 (forkhead box P2): disease-causing germline mutation(s), PMID:11586359 PMID:15877281

Disease: Isolated childhood apraxia of speech
A rare neurologic disease characterized by impaired ability to execute complex coordinated movements underlying the production of speech, leading to highly unintelligible speech in the absence of muscular or sensory deficits.
Identifier: ORPHA:209908
Parent terms: is a Rare genetic neurological disorder; is a Specific language disorder
